LRRK2 (leucine rich repeat kinase 2)
Homo sapiens, PTMsigDB

Category: kinase substrate sites curated by PhosphoSitePlus

Substrates and sites (23):
- FZD3 (frizzled class receptor 3): T598
- MAPT (microtubule associated protein tau): T231; T263; T153; T149; T169; T181; T212; T205
- APP (amyloid beta precursor protein): T743
- HDAC3 (histone deacetylase 3): S424
- RAB5B (RAB5B, member RAS oncogene family): T6
- AKT1 (AKT serine/threonine kinase 1): S473
- RDX (radixin): T564
- RPS15 (ribosomal protein S15): T136
- EZR (ezrin): T567
- SQSTM1 (sequestosome 1): T138
- NSF (N-ethylmaleimide sensitive factor, vesicle fusing ATPase): T645
- LRRK2 (leucine rich repeat kinase 2): T2031; T424; T1967; Y1485; Y1402; S1853; T1503; S955; S1292; T1404; S973; T838; S1457; T1491; S1443; T1470; T1343; T1969; S1253; S1345; S935; S2032; S1913; S1444; T2524; T776; T1452; S1283; T1368; T1410; T1612; S1403; S910; S1467; T1849; T1357; S2257; T524; T2483; T1912; T1348; S1124; T833; S5; Y1332; T2035; S1445; S1647; S1508; T826; S1536; S3
- MSN (moesin): T558
- RPS11 (ribosomal protein S11): T28; T46; T54
- SNAPIN (SNAP associated protein): T117
- RAB10 (RAB10, member RAS oncogene family): T73
- MAP3K5 (mitogen-activated protein kinase kinase kinase 5): T838; T825
- RAB8A (RAB8A, member RAS oncogene family): T72
- DNM1L (dynamin 1L): T595
- AP2M1 (adaptor related protein complex 2 subunit mu 1): T156
- LARS1 (leucyl-tRNA synthetase 1): T293
- DNAJC6 (DnaJ heat shock protein family (Hsp40) member C6): S570
- TP53 (tumor protein p53): T377; T304
